GO term: protein unfolding
Species: Drosophila melanogaster
Database: Gene Ontology annotations
Description: The process of assisting in the disassembly of non-covalent linkages in a protein or protein aggregate, often where the proteins are in a non-functional or denatured state.
Identifier: GO:0043335
Parent terms: is a cellular process
Aspect: biological process
Evidence codes: IBA biological aspect of ancestor; ISS sequence or structural similarity

Genes annotated directly (2):
- Pex1 (Peroxin 1): involved in, ISS; IBA
- Pex6 (Peroxin 6): involved in, ISS; IBA
